Organism: Homo sapiens
Source: Human Reference Atlas ASCT+B tables
Organ: allen brain
References: Siletti, Kimberly et al. 2022. "Transcriptomic diversity of cell types across the adult human brain." bioRxiv. https://doi.org/10.1101/2022.10.12.511898; https://doi.org/10.1101/2022.10.12.511898

Gene markers (2):
BNC2, PTGDR

Cell type: Fbl_31, allen brain
Located in: brain
